ZBTB11 (zinc finger and BTB domain containing 11) (part 1 of 3)
Homo sapiens, GTRD 20.06

Method: at least one ChIP-seq meta-cluster of the factor in the promoter, -1000 to +100 bp from the transcription start site

Bound genes (7847):
IFT74, MOK, RNVU1-34, RNVU1-2, AL355490.2, ANKIB1, ERP44, ALG1, SON, ENSG00000233937, EDEM3, GRPEL2, FUNDC2, CBLN1, MIR4802, PFDN6, TRMT13, PCNT, ZNF790, SH3BGRL3, ENSG00000227910, SMAP1, LTK, SPOUT1, ENSG00000267173,
CHEK2, AC064807.3, FGD5-AS1, NME1, TM2D1, TAF12, DLGAP4, GABPA, LARP4B, FRA10AC1, ENSG00000229468, TMEM50B, NUS1, PDZD11, AC068831.6, FKBP3, PARN, TTC23, SMYD2, NACA, NOM1, MECP2, ABCG5, MBTPS2, CEP57,
RNF32-DT, MYCBP2-AS1, MTPAP, LMNB1, RNPEP, AC135178.4, AC027644.3, C11orf71, SNTB1, RAB27A, JTB, NPHS1, LOC101929609, AKTIP, HNRNPH1, ENSG00000263063, NXN, AC138904.3, ATG12, BCL3, ZNF280D, AL683813.1, LOC124900217, CDH23, MYO18A,
ENSG00000272752, SLC25A20, PARP9, GCK, CIDECP1, SPINT1-AS1, VRK3, SLC25A16, RPS10-NUDT3, TNFSF12, SMURF1, ZBTB25, ANXA2R, GPBP1, NGFR, INO80B-WBP1, ZNF252P, ANKRD13B, RACK1, AL035701.1, AL022157.1, ENSG00000278822, NDUFV1-DT, KRT10-AS1, AC100835.1,
MRPS26, ID2-AS1, MRFAP1, RNA5SP155, CDK2AP1, ENSG00000253483, ARPIN-AP3S2, SASS6, ZBED8, ZNF580, ENSG00000254091, ENSG00000235819, CUTC, CFL1P8, CDKL3, LINC02985, MAP4K5, SLC8B1, PIGZ, BROX, ENSG00000229539, SLC25A32, PRPF31, NR2C2, ARMC8,
RFC1, EXOSC2, AL392172.1, SUCLG2, KLF14, THOC5, AC006116.9, RGS14, SLC41A3-AS1, FBXL17, ASPH, TRMT1L, TXLNG, POLR2J3-UPK3BL2, MIR3613, AL691403.2, GOSR1, ZC3H3, POLDIP2, CDK5RAP1, ZNF653, ENSG00000271119, LINC02361, ACVR1B, STAT1,
SLC71A2, ENSG00000278952, DYRK4, LRRC41, ZNF611, NFKBIE, SH2D6, ENSG00000280233, THRAP3, AC105137.2, ZGPAT, ZCRB1, ZNF513, BRF2, SNAP25-AS1, ENSG00000198948, ACOT13, SECISBP2L, ANKZF1, METTL14-DT, TNRC18, TOMM34, ADAM22, AP1AR, HDDC3,
RUNDC3A, PSMD7, ENSG00000248884, FYTTD1, ATAD1, ACTR6, SEC61G-DT, TDP1, AL353626.1, TESPA1, CNPPD1, HLCS-AS1, FAM133B, FIS1, ENSG00000268173, STT3A, ENSG00000269388, ZNF451, CEP135, RAB35, SCARNA17, CCDC136, TXNDC12, PROS1, EFTUD2,
PPIEL, ZNF484, RGS20, STOML2, ENSG00000145979, MYO1B, OAS3, MAP2K5, ZNF845, HEMGN, TMEM160, PIPOX, TAOK1, VPS9D1-AS1, ZRANB3, ZNF582-DT, TRMT44, PNMT, ENSG00000279306, PGS1, CHCHD3, EPHA2, C19orf38, LOC100507250, RACGAP1,
PIGG, AC078929.1, ARHGEF25, CDC20-DT, RPS27, TOP3A, SNHG10, APOBEC3C, MIR548AL, PRMT7, SNX8, ELAC2, PBX2, BCAT2, TTC32, PARAIL, SHQ1, ASB1, SNHG5, GCC2, DCAF4L2, PRDX5, THAP2, COA7, SLC30A10,
DHX30, AGL, LINC01635, EDRF1, AC010487.3, TSNARE1, PUM3, RBM28, ST20-MTHFS, TTC29, RYR3, VDAC2, SNAP25, RBM34, ARHGEF1, PTGES2-DT, CASTOR3P, RAG1, SETD2, NDFIP2-AS1, PDCD2, SAAL1, ABHD17A, CIAO2B, GPRIN1,
KIAA0040, TUBGCP5, NMT1, WDR46, ZNF433-AS1, AADAT, PPP2CB, UFD1, C1orf74, KCTD20, PRDM11, LONRF1, HGH1, PRKCE, CA5BP1, PIERCE1, RRAS2, KRT10, LRFN4, AKAP10, CTNNB1, POMT2, SNHG12, NCBP2AS2, MCM10,
SEPSECS, JHY, RRAGA, PLEKHA1, WASHC3, IPPK, ENSG00000228285, PLAAT1, VPS37B, VILL, CNST, PSMA5, ENSG00000264538, LAMTOR5-AS1, AC082651.4, ZFPL1, TTC9C, CCDC18, NCOA2, SNORD48, EGLN3, BCL11A, PIGX, AC008686.1, FBXO22,
GUSBP1, CAP1, TMEM230, HNRNPAB, CSRP1-AS1, INPPL1, ZBTB49, MRPL18, WBP4, MED4, TJP1, CYP4F36P, RPL23AP79, TAF5L, H1-9P, NUDT19P5, SLBP, CHD2, NAA50, KIFC1, RN7SKP168, POLR3C, USPL1, TAGAP-AS1, KCNG1,
EHHADH, RNF103-CHMP3, ARHGAP11A, SETD9, HOXB9, C10orf95-AS1, UBE2Q2, RNU1-19P, CDK5, ENSG00000243300, ZMPSTE24, LMNB1-DT, RBM12B-DT, DBF4, ENSG00000275069, CCNG2, CAMK2N2, ZNF181, QARS1, TIMM13, MRPL13, CACNG8, DUS3L, RPS25, AL031432.3,
ZNF224, MID1IP1, SGTA, IL12B, TNFRSF12A, ZNF836, BCAN-AS2, RPL13, BRD7, ITPKC, POGLUT1, PHKA2, RCCD1, CDKN2AIP, NOP9, LAMB2, ETS2, RAPGEF5, EFEMP2, ENSG00000232504, ZNF7, TTC16, UBE2Q1, FYCO1, NCAM2,
ATF7IP2, EAPP, MTRF1, AIMP2, FASTKD3, FEM1B, MKRN3, NCBP1, FAM178B, TRIM6-TRIM34, LOC105374235, ARL13B, AC017083.1, RALGAPB, CD2BP2, SP4, ADAT3, ZBED11, CDK4, MCC, IMPA1, AC254629.1, FHOD1, RRM2B, MRM2,
ZNF383, NUDT7, AL031665.2, ARMCX5-GPRASP2, TMEM39B, RELL2, PIGBOS1, ENSG00000251445, GATB, SCAANT1, CPAP, ABLIM2, CCDC106, RAB40C, ENSG00000261416, SPTY2D1, VPS51, FAM174A-DT, LCA5L, ENSG00000253582, MDH2, MIDEAS-AS1, SIPA1L1, CXCL8, NIP7,
NDUFA12, RPP40, ARF6, FAM47E, AC010997.3, SYPL2, LGR6, LNPEP, AL358933.1, BRIX1, TTC13, TTLL13, ATF6, ZNF225, CMTR1, MPI, ZNF623, AC025283.2, H6PD, SLC4A11, SSH3, XNDC1N, CYB5R1, NCAPG, ARF1,
CIC, TMEM187, ITGA2B, REEP5, RNU6-1340P, SLC25A19, STEAP1B-AS1, GRB2, VPS4B, CNOT11, TMEM135, PSME3IP1, KLHL28, SYNGAP1, MYCBP2, ENSG00000258482, ENSG00000259899, DNAJC25-GNG10, SF3A3, MPV17, AGO1, C8orf44, YAP1-DT, ADIPOR2, YAP1P1,
NDUFA2, PROSER3, RNF19A, LOC105369728, UPP2, ENSG00000235790, ALKBH3-AS1, AC245014.1, SLMAP, ATG13, FAM227B, DIXDC1, SH2D7, PPCDC, TMEM14B, YTHDF2, TAF5, SPOP, CLDN12, GON4L, ZNF461, ISY1, CD33, SLC25A11, PRDM6-AS1,
MRM1, CSAD, LIMK2, METTL23, GNAI2, DMXL2, B4GALT5, ZNF485, EXD1, ZNF180, ZNF764, SRRM5, SNHG11, OGFOD1, ZNF875, SLC45A4, NCOA3, CASP8, PER2, RAD9A, LOC100419928, BAG6, LLPH, AC073896.4, PCLAF,
RRP15, GALNT7-DT, ZER1, CDK5RAP3, TMEM14C, CDCA5, FCHO1, WNT8A, RAB6A, HSPBP1, HDAC1, GRWD1, ANKRD36, PPRC1, SDHAF2, LPIN2, CALM1, SLC68A1, PPAN-P2RY11, DDHD1-DT, ATL3, TCEA2, AC012313.9, VPS53, ATAD3A,
BLOC1S5-TXNDC5, MRPL1, ATP6V1B2, RBM3, AL162258.2, MIR3908, ENSG00000245910, GOLGA5, PELI2, OPRK1, PKN1, NDST1, ARHGAP31-AS1, ITGB3BP, ENSG00000232065, ENSG00000241621, TIMM23B, SMNDC1, CREB3L4, CCDC57, AP000892.1, DUS2, SDHC, TIMM29, C21orf91,
ITPA, LINC01353, SCAND3, ENSG00000280331, SERPINB6, TOX4, OARD1, ENSG00000226864, FAM193A, ABHD16B, ENSG00000163156, ELP4, ST7L, RCBTB2, BAG3, FAM76B, MRPL54, ZMYND8, AC005785.1, BSG, ESYT1, NOL6, ZNF112, FUOM, SYNJ2BP,
ARL4A, ZNF37A, ENSG00000223782, TRAPPC2L, BLCAP, ARID2, ENSG00000229167, TPR, MAPK10, SPAG4, TCEAL8P1, ENSG00000271335, MRPS10, TSLIG3B, BICD1, KCTD21, SNX33, AL023806.1, ANXA11, ZNF426, ZFP62, EOLA1-DT, TM9SF4, EPB42, CDCA2,
ANKRD13C, LOC93429, ASF1B, DNAJC18, PDCD11, CALR3, LINC03009, Y_RNA, IRAG2, CHMP2A, PSMD14-DT, ARL16, DLC1, RERE, RNA5SP493, NAPG, VCF1, VRK2, VPS39, LINC00629, SLC25A13, ZNF449, TMEM147-AS1, AC010654.1, AREL1,
SELENOOLP, ACER3, FAM174A, RNF25, ZNF805, MGAT4B, NR3C1, ZFP41, HSP90AA1, RRN3P3, APPL1, ATP5MK, CNOT1, TOP3B, WASH3P, GNPDA1, SLC25A14, SLC9A6, TOR4A, TMEM87B, PTPRM, CDH2, EIF3B, COQ6, GOPC,
RPP25L, ZNF518A, MRPL53, OXA1L-DT, AC002470.1, MIR1538, SLC23A2, RNF167, SYNGR1, MIOS, SNX5, RNU6ATAC, ZNF302, PIGU, RPLP2, FRG1HP, PCSK7, CBLB, MINPP1, ENSG00000271220, BBS10, TTC23L-AS1, MIR4734, SRSF3, UBXN4,
SNHG15, ENSG00000277583, DSTYK, ENSG00000247199, CRTC2, KCTD9, STAT5B, THOC3, ENSG00000254427, RCOR1, SMUG1, SUGT1P3, RC3H1, MIR4729, NSUN4, HP1BP3, ZNF554, ZNF2, LEMD1, TULP4, ARIH2, CSTF2, PARD6B, POP4, RBM39,
WSB1, MIR4515, ENSG00000277142, ENSG00000250166, MIB1, JMJD8, ZFAND6, SDF2, FAAP100, TSR2, PTGR3, PTRH1, IPO5, TRIM33, BCLAF1, RNVU1-23, SENP1, NAB1, RHOT2, AP005329.3, ELK4, IQCK, ZNF319, PJA2, PRPF19,
EYA3, KIF5C, OGG1, MAPK8IP2, CYREN, ZNF594-DT, MALSU1, SET, PCF11, DHX36, NCAPD2, ATMIN, C1GALT1C1L, AL139286.2, ENSG00000228293, CIRBP, STK16, ENSG00000228175, ENSG00000272657, PCM1, ATXN2, NFASC, THOC2, PCED1A, RBPMS,
RSPH3, ENSG00000252211, RPL39, ZDHHC14, COPS9, STK10, RBL1, VPS26C, IFT140, SNRPD2, CRYBG2, ENSG00000064489, SSH1, TGFB1, GOLGA8B, LTN1, ZBTB7A, RB1-DT, ZNF487, ENSG00000279579, IMPDH1, ENSG00000269533, ADPRS, HOMER2, TAT-AS1,
PSMB7, SP140L, STAG2, DEPDC4, TRMT11, CCDC8, KCNC3, SRP72, SEH1L, TIGD4, FBXL13, COPS7B, RABGEF1, WDR26, ENSG00000280194, ENSG00000257582, TRIM11, USP46-DT, EXOC1, BBX, PRSS30P, IGFL2-AS1, SIPA1L3, LAMP1, TOMM70,
GLYCTK, CUL7, PEX6, ZNF774, RNF187, NUP155, RIOK1, TRADD, RNU6-916P, ENSG00000224616, ENSG00000246560, DCAF5, ENSG00000272980, EIF1B, AC104662.2, COX10, ANPEP, ENSG00000196605, KCTD10, COQ7-DT, ARHGAP1, KLRG1, HOOK2, VARS2, SMARCA2,
DARS1-AS1, NIF3L1, RAB5A, CD82, ELAVL1, TFIP11-DT, CHD4, CARMIL2, PLEKHB2, CKS1B, SF3B1, MRPS31P5, RPF2, CTSF, RAPGEF6, KCNN4, ENSG00000145391, CA1, TFIP11, FGD4, CDCA7P1, CMPK2, EZH2, AK3, NUP43,
MIR6737, TNFAIP1, FBXO34-AS1, PKIB, NBN, ZBTB11-AS1, RPS20P17, TRAPPC3, NME1-NME2, YIPF4, PTDSS2, RPL26L1, UBE4A, ELOVL6, IQCF2, SETMAR, DCK, LINC02572, REPS1, MEF2D, MTNAP1, UCKL1, USP34-DT, DNAJB9, MRPL48,
ASAH1, AC025048.1, LSR, ASTE1, ZNF584, B9D1, ZFP91, UGGT1, ENSG00000213888, KRT8, Metazoa_SRP, ENSG00000260927, IDH2, IKZF2, CDC26, SPTAN1, PLAAT5, ZNF786, HSP90B1, ABHD10, MMACHC, SLC24A1, ZNF562, DMAP1, SPRYD7,
NEMP2-DT, MNAT1, INTS14, NMD3, MIR3659HG, POLR3D, ZNF672, SCGN, SLC35D2, TRIM13, LOC100288637, ZFP37, ERH, ZBED5-AS1, TBC1D8, UBA52, SLC5A3, LOC100507053, FH, ENSG00000004866, ENSG00000218027, EEA1, KICS2, SMG5, ARSG,
ZNF500, PSD4, ATP5PF, FAM110A, SMIM13, ZBED6, SERPINB5, VHL, ENPP1, LDAH, ENSG00000269546, XKR6, ASPSCR1, EGFL7, NPNT, CIAO3, LINC01287, AL162171.1, VAC14, SDAD1P3, MUL1, INIP, TSNAX-DISC1, ST3GAL2, CCDC150,
MIER1, ABHD18, ZNF747, COL19A1, CXCL3, LITAF, ENSG00000188223, DPP9, ENSG00000249085, ZNF155, MTFR1L, UCHL5, RAB1A, LOC124906712, KLHDC3, PARK7, KIF22, NSL1, SAP30, MED10, TPRN, DR1, JADE1, NKAPD1, AC136475.7,
AQR, CNTRL, AP001432.1, ZNF75A, C17orf67, HERC4, SMIM30, WBP1, RALBP1, MBD5, WDR53, FAM218A, TUFT1, FRMD7, ELOVL5, PCNX2, ENSG00000260519, BBLNP1, ANKRD10, PRCP, TMED1, KMT2D, DNAH7, ZNF165, HELQ,
ICA1, CCNO-DT, KMT5B, BICRAL, ISG20L2, TNPO2, PIP4P2, PDE4C, CMC1, AC008764.6, QTRT2, PA2G4, CTNNA1-AS1, AC011815.1, TPD52L2, ACOT8, ABHD13, TOR1AIP1, SUOX, KRT18P45, TRPM6, FAM13A, LINC02893, AC120024.1, ZSWIM8,
RIC8B, SLC39A9, C8orf82, ITGAV, RAD50, ENSG00000234261, TIMM9, CYRIB, CD160, METTL2A, ENSG00000163602, PRR5, ENSG00000257839, HMGA2, CYP4V2, MAP4K1, TRIM3, KIF20A, ST13, FAM187A, B3GALT4, M6PR, EFNA3, ZNF622, ZDHHC17,
DPH6-DT, MRPS25, DNAJC2, QTGAL, ABCB10, RNU6-1227P, NRN1, PHF13, ZNF202, PHF23, GRIK1-AS3, SNX11, CDK13, PDIK1L, SLU7, SUPT6H, ENSG00000171570, DNAJA3, MRPS21, AC005086.2, LENG8-AS1, ZBTB37, BTNL12P, CDH13-AS2, ARPIN,
ATP5MG, CFL1, LINC01128, TAF11, LRRC4, COPS6, ZNF573, FBXL18, ENSG00000227482, SERTAD3, ENSG00000233797, PAX8-AS1, VMA22, ELP5, SLC6A1, THRB, SNORD58B, DENND5B-AS1, RNF123, SCMH1-DT, CAMK4, GTF3C1, DARS2, ETFBKMT, AC103591.3,
MORC3, AC053503.5, UNK, ZNF286B, GFM1, MRPL42, RPL34-DT, ENSG00000273997, SNX14, MRPL52, MAP7, FADS2, TPP1, METTL21A, FOXN2, ZBTB45, TECPR2, TEFM, NFIB, GOLT1B, PAPOLA, MBD3L1, ZSCAN26, AP5S1, CDH22,
NMRK1, SCN9A, SNTB2, ENSG00000235280, IRF9, LINC01144, NUP160, LIG1, SRSF2, CMTR2, ZBTB43, PARGP1, FARP2, RPL22L1, TMEM248, SLC30A9, OGT, MFF, GART, MAPRE2, LOC124902453, ENSG00000258924, SETX, CEP57L1, MRPL58,
CBFA2T3, CD53, ENSG00000235944, WSCD1, HMX3, APTX, USP16, SLC3A2, ENSG00000111850, RNA5SP21, PPM1E, AC006213.2, CADPS2, ENSG00000221990, SBDS, PRKACB, ENSG00000230185, CFAP53, ACADM, CTSA, PRAME-AS, HEY1, TBC1D9B, MIR5093, COPRS,
SLC30A7, IL1R1, PYROXD1, ENSG00000279865, FBXO45, TRIM25, MED7, ELF1, TUBB4B, UBE2F-SCLY, GNAS-AS1, SLC25A44, TRCR1, MB, RORA, SNX21, SNORD43, TOMM20, SCARNA16, RINL, NCLN, PAM, FERRY3, TMED10, ENSG00000255977,
ENSG00000213160, EMC4, SMIM12, SYNJ2BP-COX16, LIN28B-AS1, STRN4, SLC9A5, ENSG00000256966, CYB5D2, PDS5B, SLC37A1, CCZ1P1, MAGEA1, USP11, FBXO15, HCG25, SAPCD2, SUMO1, CSRP1, KHDC1, OPHN1, EIF2B2, AKAP17A, NSFL1C, ERI2,
GNA13, CBX3P2, DNAJB6, WDR27, ODAD3, PEX13, FEM1A, PXN, TLN2, ZNF37BP, ZCCHC9, ZNF570, AC016257.1, SLC75A1, CLPTM1, HECTD2, MRPS35, TRIO, LINC01664, ZFAND4, TPM4, SFSWAP, HMBS, LINC00472, RNU5F-1,
GRHL1, CIZ1, NT5DC2, AP3B1, NOTCH1, SLC4A8, RPLP1, ELP6, GTF2H4, DCXR, GBF1, TMX3, TUSC3, ANGPTL6, NRSN2, CEP41, COX20, ABCA5, HACE1, IKBKB, TECPR1, MAK16, CCDC122, RTL8C, ISOC1,
PAX2, RASD1, CPSF1, ZFYVE19, TANGO6, PPP4R1, CYB561D1, ENSG00000269054, PHLDB3, PSCA, DHCR7, TLK1, IRX3, LEMD3, CAP2, MAP2K5-DT, DCUN1D2, UBOX5, CFAP68, AC109597.2, PIH1D1, ZNF140, ICE2, RNVU1-21, ENSG00000268364,
EVA1B, ATG101, RPE, HPCAL1, LINC00240, AVL9, NOC3L, CEP63, PFN4, CORO7, SF3B4, HEATR5B, AMOT, STAMBP, ENSG00000256035, PTRH2, GTF2A1, AL139246.5, URB1, MAPK1, FGF9, HSD11B1L, PIK3CA, RCN1, RHOBTB1,
PAFAH2, ENSG00000253981, EBAG9, GEMIN2, WRNIP1, PPP1R8, LOC124903670, FLJ38576, ARL14EP, JUN, RUBCN, AC012313.7, AKAP9, TENT4A, NAA20, VOPP1, TRAF6, FAN1, PCTP, ENSG00000260342, ENSG00000225173, TAX1BP1-AS1, H2AC1, SKAP2, CDC25A,
PTPRN, S100A2, MIR3928, ZNF333, NYAP1, AL359878.1, RPS6KA4, GHRL, MYBL1, DUT, ZDHHC7, CCDC171, LGALS8, BTG3, ZPBP, CREB3, TLE4, LINC00466, TUBA1B, BOLA1, CCDC146, PPP2R3C, ACAP3, CNOT4, RXRA,
STX10, ENSG00000268858, RDX, FBXO28, CNIH3-AS2, PRNP, PPP3CB-AS1, ATP5MF, ZBTB1, RALGDS, SERINC1, TMEM41A, TOP1, C11orf21, ENSG00000233396, RPS26, PGBD1, TMPOP2, TRAF7, DLAT, ZNF3, MACC1-OT1, ENSG00000271576, KLHL27, IDH3B,
LSM10, GCN1, MCM5, ENSG00000257065, AK4, PPP1R12C, NME2, ITGAE, AL592295.4, EMSY, UQCC1, PSMB4, AC083880.1, SPICE1, SYCP2, TMUB1, LAMA3, NUFIP1, WHRN, METTL13, SF1, SGO1, TMPO, RAB14, LCDR,
ZSCAN23, EXO1, ENSG00000272663, DAXX, GDAP1, EBNA1BP2, KANSL1, NOP2, NAA40, PIK3C3, PANK2, ENSG00000258325, LOC105372430, NUDCD1, PRCC, DEPDC1B, H3-3B, IQCH, NELFA, TRPC4AP, TTC23L, FKBP2, CLTA, ZNF544, ENSG00000228288,
HNRNPF, ZFC3H1, KPNA5, PIK3AP1, CFAP99, SLC7A6, PPARA, PLEKHG4, ICAM2, MIR3913-1, AC022364.1, GRAP2, MTLN, FHL2, CREBL2, HTRA2, CRAMP1, MIR153-1, AAAS, RPS15, SNORD95, YTHDC1, RNVU1-28, FTSJ1, CYP2E1,
ROCK2, ABHD12, NFE4, AL356108.1, TRIM29, ITPR1, COX10-DT, EIF3L, VPS33B, FAM219B, HAUS4, TANK, RPL13P5, PIBF1, ENSG00000269303, LINC01234, ZNF586, RXFP4, DELE1, CLDN6, FBXL14, IDE, GJC1, RPL8, MROH8,
TMBIM1, NQO2, SOS1, CSTF3-DT, SDR39U1, SLC60A2, ERI1, ENSG00000242073, CSTA, GOLPH3, SMG8, USP40, GAPDH, PSMB5, ENSG00000255508, MITD1, E2F4, BMS1, LOC105374796, GIHCG, BCORL1, ZNF668, JRK, POLR3GL, GEMIN6,
HIBCH, SOCS7, AL031123.2, CHILL1, LETM2, ZNF596, BET1L, CREB3L2, JARID2-AS1, TMEM203, HSPA4, ITPRIP, AL020996.1, CMIP, ZC3H10, AL449266.1, EOLA1, ENSG00000269590, PHB1, POFUT1, DEDD2, PHF1, AL359764.1, ITM2C, BMAL1,
C6orf62, MLLT11, ENSG00000255439, RNF135, SEC31A, SELENOH, PPP3R1, HEATR6, TBCEL, FBXO38, ZFYVE27, DYNC1I1, C6orf120, ZNF420, DNAI4, WDR45B, MAPKAP1, DNAJB14, YARS1, TBPL1, VMP1, CAT, FLOT1, ENSG00000272869, MIEF1,
THAP10, TRIM24, FBXO27, AC093152.1, PPM1G, MAP3K7, SIRT1, CASP9, PMS1, SART1, ENSG00000139323, AL158152.2, ENSG00000249740, C1D, NOS3, LMNA, MTIF3, NAP1L4, LTBP3, CFAP410, PRIMPOL, MRPS22, TMEM44, AL591845.1, TMEM165,
DST, ANKMY1, MIB2, EDRF1-DT, MIR3611, MRPL44, CTTNBP2NL, ENSG00000224358, ARHGAP21, ZNF768, DLL3, BORCS6, COMMD3, METTL17, ENSG00000235189, SLC18A2-AS1, RNU6-386P, EIF2S3, SYAP1, AP5M1, DCLRE1A, ZKSCAN4, CUL4B, TXNDC17, ZBTB17,
EIF2S1, MCM8, PTPN23-DT, CAPZA2, GS1-24F4.2, LINC00847, CRAT, ENSG00000269038, NQO2-AS1, TMEM115, NIPBL, LATS1, GDF15, EXOG, RNY3P11, SH3GL1, ENSG00000283590, MYO1C, ZNF501, PRPF4, NEU3, CAPZB, SMG1P3, SLC1A4, NOXO1,
TYW3, POLR1C, GNA15-DT, EIF1AD, BLTP3A, AP1G2, MYL6B, POLM, POLR2D, FAM120A, SLC7A6OS, MRPL43, ALKBH4, ZBTB26, SNX30, ENSG00000274322, SPAG1, AL033528.2, ZNF627, GANC, SSB, AC242426.3, RAB30, SERP1, ENSG00000267282,
WHR1, NSD2, GYPB, GLRX5, ZNF425, SACK1A, MEX3C, CATIP-AS1, ENSG00000267827, PTBP1, ENSG00000279744, ENSG00000281010, ZBED8L, RN7SKP175, SEC11C, ACYP2, ENSG00000145075, GTF2F1, SDHB, MFSD8, HNRNPD, DCPH1, PPIH, HMBOX1, LBX2,
ZNF548, DHRS11, ZNF285, DPYSL2, YPEL4, SCFD2, NRF1, VPS35L, RPS3A, RPS2P36, ZNF84-DT, TES, TZMP1, ZZZ3, ZNF175, PPAT, ZFHX4, DCLRE1B, HNRNPA0, AC093512.1, TMEM144, MTX3, WWP1, ENSG00000214999, EHBP1L1,
STT3A-AS1, PMEL, CCDC194, MAP4K3, METAP1, CDK2, RABEP1, SFTA2, DGKE, CLDN14-AS1, GABPB1, GOT1, LOC100419977, TMEM222, RNA5SP242, LINC00665, RTEL1, HNRNPUL1, SLC35B4, ENSG00000265451, CTCF, MACROH2A1, PFKFB3, GLI4, IRF7,
SLC7A7, SUGT1P4-STRA6LP, CLDN23, SLC5A6, UBXN1, STX16, SLC35E1, ENSG00000253133, SEC24A, ENSG00000233509, PARL, RNU1-6P, NECAP2, MROH1, PEX16, DISP3, WIPI2, GLUD1P3, KIN, ZNF780A, ZNF529, ZC3H11A, RPL38, ENSG00000265883, ENSG00000251508,
TMEM167B, DCAF13, ACAD10, GNL2, SRPRA, PPP1R3B, SH3BP2, SMAP2, COX6C, EMC9, PHF7, ZNF75D, RAD51AP1, ZBTB9, ATP5PD, PIGW, CLCC1, RNASEH1-DT, ZNF581, PURB, FRS2, ENSG00000232912, PPM1K, HOXB6, BLOC1S1,
BRWD3, WARS1, RGS9, MORN1, TM2D3, UBALD1, CRK, MRPL17, MRPL24, AUP1, MINCR, SNU13, ENSG00000229944, ADHFE1, EOMES, BTF3, SAT1, ZUP1, SLX9, SNHG19, TIAL1, RCAN1, SIRT4, PAGR1, NDUFV1,
GID4, PHF12, AP4E1, CHAF1A, GOLGA4, INTS1, TRAPPC14, MTF1, LINC01970, C15orf61, SAP30-DT, FTSJ3, SCFD1, TUBGCP3, GSPT1, ENSG00000181135, RBPMS-AS1, UMAD1, GDE1, PNKP, ATP1B1, PCMT1, GALNT6, ABHD11, MYL5,
KDM5C, SERINC3, LNCATV, ZFP3-DT, GRK6, ZNF892, RARS2, ABR, DDX23, SCAP, HMGN1, POLR3F, DBIL5P, ATP7B, OTUD7A, SCAMP3, LRRC20, MAN2A2, CST3, VPS25, SLC15A4, ATP5F1E, SMAD5, UQCC4, USP10,
C6orf89, GATM, NKAIN4, DDX3X, CAPN10, ASB6, RASSF3, MCTS2, ZNF502, PPT2-EGFL8, DESI2, TRMT1, IRF2BP1, QPCTL, KIAA1328, TASP1, ALKBH8, SHC1, SEL1L, TWF1, LRIF1, ING3, HSCB, APLP1, TMSB15B,
SPRTN, ZNHIT6, TMEM59, MAPK8IP3, TMEM191B, CFDP1, BSDC1, RIPOR3, PIK3R4, CLPB, RTTN, DVL3, TBP, SMC6, OXSM, ACBD7, AC087623.2, SEPTIN1, DDX11, TMEM64, LBHD1, MRPL11, TRMT10C, SSR2, AC092634.4,
TTC14, STAG3L5P, LOX, MSMP, CFAP20, DNAJC16, MIR7-3HG, DENND6B, GNAS, CCNT1, HERPUD2-AS1, AK6, PRECSIT, BICD2, TRIM4, MIR4530, IGFLR1, ARHGAP4, PTPN21, PPP1R14C, RNF38, SENP7, FAM185A, MAP6D1, RWDD2A,
FTL, HOXA-AS3, CCDC102B, MAPK7, FUZ, CWC27, AFTPH, DDX19A-DT, FAM234B, ENSG00000227540, CLOCK, GATAD1, ARMH1, FUT4, SRXN1, CDKN1A, ENSG00000249572, RPL37A-DT, AC068724.1, LOC105369167, HSD11B2, FZD4, ZNF354B, LARP1, SUPT16H,
PTPA, LOC124900275, XPNPEP3, ENSG00000272172, RSPH1, GTSE1, ASS1P5, ENSG00000263934, MTFR2, LTAP1, RPL30, ATXN7L3, DTYMK, IFT22, SCAMP5, RPL36A, GABARAP, ZEB2, ZNF335, ENSG00000215790, DCLRE1C, CUTA, ENSG00000230910, LRRC8A, MAP3K10,
ENSG00000232332, CDC50A, SPCS2, NCBP2, CD58, SPRY4, NUDT22, NUDT5, HBP1, NDUFB2, USP54, MEA1, LINC02872, SLC10A7, ZNF778-DT, TSACC, NUP35, ENSG00000279446, SAMD10, TTC7A, BIRC6, TRIM44, ENSG00000251003, BUD31, ENSG00000228201,
PTGES3L-AARSD1, AC239800.2, ADAMTS3, ENSG00000200084, ARMC7, PITPNA-AS1, SSU72-AS1, KRABD3, IMP4, EMC1, ENSG00000263020, BOD1, PITPNM1, LINC02093, CCT6A, RPGR, ENSG00000277324, ZNF10, TMEM200C, RIC3-DT, ENSG00000267422, CAMLG, CAAP1, ARHGEF2-AS2, GAB2,
RN7SKP192, RNU1-101P, ZFYVE16, KCTD18, MRPS18C, PPP1R11, ECE2, GDF5, RABEPK, TBC1D2, ARHGAP24, CACYBP, FIRRM, LIN9, ACOX3, NAA25, NFKBID, WDFY3-AS2, UBA6-DT, DUSP22, AGPAT5, LINC01152, MIRLET7IHG, RAF1, HROB,
MIR6892, AGPAT1, CLK1, AC245187.1, TIMM17A, TRAPPC4, AC114271.1, KCNK1, ZNF572, NDUFB3, MRPL33, ATP7A, SNRNP70, ARF4, SLC38A10, SLC39A6, GANAB, ACTB, LOC101926907, HNRNPL, STK38L, LIMD2, GTF3C3, ENSG00000280440, ENSG00000225779,
DOCK8, KLF7, TMED5, DDHD1, ZBTB14, DNAAF4, ARSA, DDX25, AP4M1, AC116021.1, CCDC77, MEN1, COL9A2, MIR6790, RPS6, GPR173, RAI14, ATF6-DT, AC024575.1, POLE3, ENSG00000273015, G3BP2, SHISA5, ZNF35, CAPZA1,
DCAF4, AC073508.3, LY96, TTC17, PNPLA4, CLASP1, ZFYVE1, RNVU1-6, ADCY7, ENSG00000238123, TCEANC2, PIGA, RFESD, LINC00656, ABITRAM, FHIP2A, MAP3K4, BRME1, RNF20, CDK19, DCTN5, MCMBP, HSD17B11, C19orf81, ELOC,
PPID, MAN1A2, RAET1K, ATP9B, CFAP184, BRMS1L, SLC44A1, SF3A2, UBE2N, ZRANB2, ARHGDIB, MRPL27, MEX3B, STX16-NPEPL1, ATP6V1G2, UNC45A, ZNF414, PDE3B, GALNT10, ENSG00000264668, PTGES2, U2AF2, MCM3AP, PRSS12, FURIN,
RAB35-AS1, AC005972.3, SLC30A6, TANC1, TMEM232, ZNF799, NSD3, ENSG00000267340, ENSG00000267750, AAMP, COX6A1, APOM, ZDHHC24, NARS2, SIGIRR, ENSG00000236269, KDM6B, METTL9, ZNF271P, FAM3A, MIF4GD, AC131235.3, MIR3681HG, UGDH, GAN,
DUSP6, ENSG00000214347, ZNF561-AS1, PPP1R12B, PRAME, FBXW8, FES, ENSG00000258285, NRDC, NSMCE4A, ENSG00000272994, TSN, DNAAF8, ENSG00000260233, MIS12, UROS, CFL1P1, GOLGB1, AL109930.1, TNFSF9, ZFHX2, SOWAHC, ENSG00000224032, SEPTIN8, TNIP1,
LRRC46, GLUD2, SNORD13, MRFAP1L1, NLK, RNA5SP60, GPR155, ZNF391, MAPK1IP1L, SRM, VPS50, KCNA2, UBE2F, GPAA1, Z94721.1, MRPL21, S100Z, SEC63, EEF1A1P23, MIR6781, ZNF616, CBR3-AS1, MIR4479, CENPA, PPP4R3B-DT,
TSPAN2, ENSG00000278077, ISY1-RAB43, ENSG00000249673, CZIB-DT, ALOX12P2, CCNI, ASCC2, MED24, DMTF1-AS1, ENSG00000214646, NDUFAF4, SMCR8, THYN1, RBM18, KDM2B, ORC4, SNHG17, MIR6853, CLVS2, LINC02987, TMEM234, C21orf58, UTP14A, HAX1,
ENSG00000272162, MBD1, ENSG00000269026, ZNF625, DRC9, SLC38A2, AL360012.1, PGAP4, ZNF121, F8, OTUD7B, PHOSPHO2, TRIM39, CCDC90B, SLC5A4-AS1, CUL1, SEPTIN7P13, AL138831.2, RPS17, TTBK1, FAM168B, ARID5A, DNASE1, ENSG00000234393, ZSWIM3,
MEF2A, VWA8-AS1, AC006299.1, KMT2A, CTNND1, LLPH-DT, ENSG00000255835, FBXW11, LOC100129434, TRMT10B, MOCS3, ENSG00000276087, REXO2, TGFBR3, ENSG00000232104, SAP30L, SIRT6, ENSG00000251363, R3HCC1L, CLIC1, PEF1, ABCB9, NUTM2B-AS1, RGL1, OST4,
VDAC3, WNK1, HMGA1, UBFD1, EEFSEC, TBCC, NDUFS2, SLC31A1, NHLRC2, AAMDC, SKIC2, LGALS8-AS1, ZFAND2A, GTF2A1-AS1, BRI3, ENSG00000242337, ARRDC1-AS1, NUBP2, ZNF865, PDCD6IP, TRIM41, UFM1, ZC3HAV1, RNU5E-4P, TRIP12,
VPS33A, NTHL1, PPM1K-DT, DERA, DHFR, CLCN3, AC005828.3, INTS4, ENSG00000272647, AC009812.1, AC002310.4, GLT8D1, HBM, MGME1, ENSG00000260101, ZNF551, MIR4733, GOT2, COQ8A, ARFGAP1, MIR764, UBE2G2, ACSS2, OGFOD2, TESMIN,
UGGT2, FSIP1, INTS9, ENSG00000226900, PCID2, DBF4B, TMEM30A-DT, COMMD5, KLHDC10, ENSG00000253320, CTIF, ZCCHC7, ENSG00000271616, TM9SF1, FBH1, SAT1-DT, AC078802.1, PRKAB1, DESI1, ENSG00000277072, CAST, GTPBP4, CCND3, EFCAB7, CASS4,
ENSG00000267001, ENSG00000197182, AL160291.1, ALYREF, WT1, ENSG00000283143, GPT2, RNA5SP146, FLVCR1, MIR4727, AC092944.1, ZPR1, SLC2A1-DT, ZSCAN5A, MNMIP1, PPEF1, TOMM6, LINC01547, SLC25A15, PRPF40B, ANAPC5, USP19, FYRD1, ZNF398, FAM32A,
UBE2L6, SRSF4, UBXN6, DRC4, CEP152, SLC33A2, ENSG00000266959, ELOA, ENSG00000213297, CCT7, ENSG00000264545, YY1, SNHG21, AP3S2, LSG1, ZMIZ1, ZNF354C, FCF1, MISFA, ABHD17B, NPEPPS, GJC3, TBC1D19, COPB1, AMIGO2,
EFHC1, AC233992.3, KANK2, TMEM127, TRBV21-1, THNSL2, SUGT1P4-STRA6LP-CCDC180, TMCO1, MISO1, SUGT1, ENSG00000279397, CCNQ, PBRM1, PSMD14, FAM3C, ENSG00000259130, PAWRP1, ATP6V1D, ABHD14B, MTG2, HIF1AN, AC140725.1, WDR90, CENPQ, HERC1,
ATP8A1, USP35, SEC24B, ZNF134, SMARCAD1-DT, PRAF2, LINC01145, AP001496.2, FZD4-DT, POLR2I, SCRN3, COL4A6, YJU2, PUSL1, AMPD3, ENSG00000279407, BCL2L1, ENSG00000279140, ZNF23, AC100830.2, ZC3H8, COG7, GPR108, RNVU1-2A, ENSG00000215447,
SS18, NPAT, SPRY2, ZKSCAN5, DPH7, DERL2, DUSP4, AC138207.4, TMEM191A, CFAP276, TMEM39A, SCYL2, MFAP3, DENND11, SEC13, RAB11B, CTDNEP1, CCDC117, PDSS1, TNS2, PSMD6, CMPK1, MASTL, PROSER1, ENSG00000272459,
STAU1, LINC01703, UBE2D1, Z99774.1, ENSG00000229421, ENSG00000257052, ENSG00000259467, EML2-AS1, FBXL19-AS1, KANSL3, FLT3LG, PLAU, PER1, OFD1, HYPK, AKAP8, ATP6V1H, ZSCAN16, ENSG00000215154, RECQL, ZNF568, ERN1, S100PBP, NOCT, HES7,
BCAS2, CCDC178, ENSG00000144785, NORAD, PMM1, METTL15, BRD8, FAM117A, CCNO, AL021878.2, ATP5PO, GHITM, KIF26A, AC018558.2, SEC14L2, SFT2D3, CZIB, PUS7, HIF1A, CC2D1A, LOC101929566, EFHB, RFPL2, RNF168, ZNF528,
SLIRP, SRD5A3-AS1, PROSER2, LXN, TMED7-TICAM2, G6PD, MRPL34, ARHGAP5, RPRD1A, BCAP29, TSPAN10, PATZ1, NUCB1, NDUFV3, SPTBN4, SLC25A23, ENSG00000226881, PIK3R3, LINC02963, COX18, ERGIC3, ZNF542P, CCDC24, ARB2A, INTS2
